Protein body
Homo sapiens, Enrichr library Jensen COMPARTMENTS

Set type: proteins located in a subcellular compartment
Resource: http://compartments.jensenlab.org/

Genes (89):
LLGL1, STAG2, GLO1, WNT10A, PHC3, MX1, CBR3, SCGB1D4, SCN10A, SLK, CRY2, ALB, MOGS, PRR16, KDELR1, SLC10A3, STAC3, GOLT1B, RRS1, SQSTM1, ZYX, DERL1, HRG, CFAP126, SMC3,
SFN, RAB5A, TNFRSF14, ALDOB, LGMN, PADI1, SMC1B, GYS2, GYS1, MGAM, PRDX6, GPHA2, GPC1, ALDOA, FAS-AS1, SYCP3, SMC1A, CCNK, TXN, RAD21, RD3, GABARAP, CFAP97, P4HTM, PPA1,
BIK, ELN, ALDOC, CD79A, SMR3B, SENP6, MTM1, SEL1L, CFI, SUGP1, GPT, RFX1, P4HB, DDX3X, TIPARP, OCA2, FASTKD4, CLEC17A, GOLT1A, SEC14L2, NR5A1, SCARNA7, SDC2, TTPA, CTSF,
RAG2, MALAT1, BCAP31, PDHX, CANX, LMAN1, SAMHD1, RPIA, GZMM, NLRX1, NSL1, SOCS1, AKAP13, EEF1A1
